# Flexion contracture of toe

Organism: Homo sapiens
Source: DisGeNET, all sources
Class: Finding

Score 0.1 to 0.3 (10):
- ERCC1 (ERCC excision repair 1, endonuclease non-catalytic subunit)
- HSPG2 (heparan sulfate proteoglycan 2)
- LIFR (LIF receptor subunit alpha)
- MYH3 (myosin heavy chain 3)
- PSMB8 (proteasome 20S subunit beta 8)
- ERLIN2 (ER lipid raft associated 2)
- NT5C2 (5'-nucleotidase, cytosolic II)
- PIGN (phosphatidylinositol glycan anchor biosynthesis class N)
- NOD2 (nucleotide binding oligomerization domain containing 2)
- AMER1 (APC membrane recruitment protein 1)

UMLS: C1406835
